Organism: Mus musculus
Source: DoRothEA
Confidence scale: A (highest, curated) to E (lowest, predicted from motifs or co-expression)

Confidence B, positive mode of regulation (192):
Dnmt3a Alk Fhad1 Tns3 Rcor2 Tns1 Dab2ip Stum Slit3 Kdm4b Ptma Cplx2 Ca4 Gpc1 Tspan9 Adamts2 Kirrel1 Dpysl5 Gramd1b Mad1l1 Ntf3 Rgma Ahdc1 Ajap1 Epb41l1
Gmds Pear1 Tbc1d16 Ampd3 Trim2 Grk2 Sdk2 Phc2 Cobl Dlgap4 Inhbb Pax7 Rai1 Srebf1 Map7d1 Agap3 Plekhg5 Pkdcc Cxcl12 Bmp7 Nxn Bcar3 Abca4 Tmem59l Arid1a
Lingo1 Zfp423 Septin9 Cdc42ep4 Ccdc33 Gse1 Rab25 Otx1 Wnt3a Unc5a Sox13 Crocc Nr4a1 Tbcd Efnb1 Eva1b Hes2 Cyp26b1 Agap1 Rps6ka2 Dgkz Gprc5c Tal1 Klhdc7a Coro2b
Runx3 Zmynd8 Tent5b Itga11 Ass1 Zbtb17 Prex1 Sema4a Fosl2 Mnt Slc22a23 Foxo6 Ptch1 Cdc42bpg Ngef Arhgef10l Ephb3 Grik4 Kcnab2 Ece1 Sfxn5 Ttc7 Mgat5b Matn1 Ano1
Mcf2l Ahnak Xxylt1 Gatad2a Tspan18 Arid1b Axin2 Nfia Auts2 Atp13a2 Bcor Arhgef17 Nadk Islr2 Smad6 Wnt5b Bcl11a Zdhhc14 Nol4l Arid5a Col2a1 Grb10 Igf1r Pknox2 Rasgrf1
Rptor Tcf7l1 Wwc1 Pth1r Ntrk1 Shank2 Kazn Cd6 Tenm4 Sox9 Lrrk1 Prmt8 Rfx4 Runx1 Csmd2 Cd9 Igf2r Ccdc57 Hdac5 Wnt4 Ptpru Gata2 Cacna1c Syndig1 Meis1
Plxna2 Kdm6b Dysf Trp53i11 Grhl3 Ntn1 Rspo1 Megf6 Igdcc4 Itpkb Sh3bp4 Trio Tmco4 Lhx2 Mef2d Dgkg Cdh23 Padi2 Phldb1 Fam131c Nfatc2 Gli2 Kirrel3 Cdyl Agpat3
Arhgef2 Slc12a5 Cacna1g Tacc2 Sim2 Ccnd2 Macf1 Nfic Rnf220 Pdgfrb Zbtb7b Dll4 Zmiz1 Fam174b Nectin1 Tfap2a Nrp2

Transcription factor: Prdm14 (PR domain containing 14)
